GO term: ADP-ribose diphosphatase activity
Species: Canis lupus familiaris
Database: Gene Ontology annotations
Description: Catalysis of the reaction: ADP-ribose + H2O = AMP + D-ribose 5-phosphate.
Identifier: GO:0047631
Synonyms: adenosine diphosphoribose pyrophosphatase activity; ADPR-PPase activity
Parent terms: is a pyrophosphatase activity
Aspect: molecular function
Evidence codes: IBA biological aspect of ancestor; IEA electronic annotation

Genes annotated directly (6):
- A0A8I3N5V7: enables, IBA; IEA
- NUDT9 (nudix hydrolase 9): enables, IEA; IBA
- NUDT5 (nudix hydrolase 5): enables, IEA
- A0A8I3Q357: enables, IEA
- NUDT6 (nudix hydrolase 6): enables, IBA; IEA
- ADPRM (ADP-ribose/CDP-alcohol diphosphatase, manganese dependent): enables, IBA; IEA
